motor neuron disease
Xenopus laevis, Alliance of Genome Resources disease annotations

A neurodegenerative disease that is located in the motor neurons.

Identifier: DOID:231
Synonyms: familial motor neuron disease; Lower Motor Neuron Disease; motor neuron diseases; Motor System Disease; Motor System Diseases; secondary motor neuron disease
Parent terms: is a neurodegenerative disease; is a neuromuscular disease
Child terms with annotated genes: infection-induced acute-onset axonal neuropathy (2); spinal muscular atrophy (64); MOTOR NEURON ATROPHY (130)
Evidence codes: IEA electronic annotation

Associated genes (12):
- als2.L (ALS2, alsin Rho guanine nucleotide exchange factor L homeolog): implicated via orthology, IEA based on ALS2 (Hsa)
- als2.S (ALS2, alsin Rho guanine nucleotide exchange factor S homeolog): implicated via orthology, IEA based on ALS2 (Hsa)
- bscl2.L (Berardinelli-Seip congenital lipodystrophy 2 (seipin) L homeolog): implicated via orthology, IEA based on BSCL2 (Hsa)
- bscl2.S (Berardinelli-Seip congenital lipodystrophy 2 (seipin) S homeolog): implicated via orthology, IEA based on BSCL2 (Hsa)
- gstt1.L (glutathione S-transferase theta 1 L homeolog): implicated via orthology, IEA based on GSTT1 (Hsa)
- htra2.S (htra serine peptidase 2 S homeolog): implicated via orthology, IEA based on HTRA2 (Hsa)
- nos1.L (nitric oxide synthase 1 L homeolog): marker via orthology, IEA based on NOS1 (Hsa)
- nos1.S (nitric oxide synthase 1 S homeolog): marker via orthology, IEA based on NOS1 (Hsa)
- sod1.L (superoxide dismutase 1 L homeolog): implicated via orthology, IEA based on SOD1 (Hsa)
- sod1.S (superoxide dismutase 1 S homeolog): implicated via orthology, IEA based on SOD1 (Hsa)
- tardbp.L (TAR DNA binding protein L homeolog): implicated via orthology, IEA based on TARDBP (Hsa)
- tardbp.S (TAR DNA binding protein S homeolog): implicated via orthology, IEA based on TARDBP (Hsa)

Further genes annotated to more specific terms (179):
app.S, ptgs2.S, setx.L, spg11.L, trpm7.S, kdr.S, ighmbp2.L, apoe.L, smn1.L, emilin1.S, taf15.L, hexb.L, hnrnpa1.L, rtn2.S, matr3.S, sqstm1.L, slc5a7.L, chmp2b.S, pon2.S, keap1.S, adarb1.L, tfam.L, rcc1.L, smn1.S, ptgs2.L,
prph.L, bicd2.L, app.L, hnrnpa2b1.S, trpv4.S, hdac4.S, optn.S, hdac4.L, nefh.L, des.2.S, vcp.L, nek1.L, atxn2.L, unc13a.S, vwa1.S, nefl.S, got1.S, erbb4.L, grn.L, atxn2.S, reep1.L, vdr.S, vdr.L, itih4.S, vcp.S,
hnrnpa2b1.L, rapgef2.L, eif2ak2.L, optn.L, nfe2l2.L, gdnf.S, kif5a.S, itpr2.L, ccs.L, hnrnpa1.S, ss18l1.S, ss18l1.L, serpinf1.L, dctn1.S, vegfa.L, ccr2.S, erbb4.S, tfam.S, mmp1.S, hspb8.S, vwa1.L, lrrk2.L, ccr2.L, slc11a2.S, epo.L,
sptlc1.L, pfn1.S, plekhg5.S, epo.S, txnrd1.L, nfe2l2.S, hspb8.L, vapb.S, hspb1.L, mmp2.S, emilin1.L, taf15.S, adarb1.S, slc1a2.L, txnrd1.S, wars1.L, mthfr.S, reep1.S, nek1.S, dpp6.S, ankrd1.L, mmp9.2.L, tia1.S, dctn1.L, sord.L,
rtn2.L, prph.S, anxa11.S, chmp2b.L, mmp9.2.S, wars1.S, slc11a2.L, kdr.L, coq7.L, c1h9orf72.L, kif5a.L, trpm7.L, mmp9.S, slc5a7.S, hmgb1.L, dpp6.L, gsk3a.S, hspb1.S, nefh.S, bptf.L, lrp12.L, pfn1.L, bptf.S, fus.S, ppargc1a.L,
asah1.L, apoe.S, ankrd1.S, fbxo38.L, hmgb1.S, gdnf.L, gsk3a.L, vegfa.S, des.S, tia1.L, lrp12.S, trpv4.L, hspb3.L, c1h9orf72p.S, des.2.L, nefl.L, dnajb2.S, mtrex.S, ppargc1a.S, gsk3b.L, slc1a2.S, plekhg5.L, bicd2l.L, vrk1.L, mthfr.L,
sptan1.L, bag3.L, hexb.S, tbk1.L, bicd2.S, rcc1.S, anxa11.L, rapgef2.S, bag3.S, ar.L, gsk3b.S, tbk1.S, sord.S, unc13a.L, mmp1.L, gars1.S, matr3.L, gars1.L, sigmar1.L, fus.L, sptan1.S, pon2.L, keap1.L, mtrex.L, des.L,
vrk1.S, dnajb2.L, fig4.L, chchd10.L
